GO term: metanephric glomerular mesangium development
Species: Macaca mulatta
Database: Gene Ontology annotations
Description: The process whose specific outcome is the progression of the metanephric glomerular mesangium over time, from its formation to the mature structure. The metanephric glomerular mesangium is the thin membrane connective tissue composed of mesangial cells in the metanephros, which helps to support the capillary loops in a renal glomerulus.
Identifier: GO:0072223
Parent terms: is a glomerular mesangium development; part of metanephric glomerulus vasculature development
Child terms with annotated genes: metanephric glomerular mesangial cell differentiation (1); metanephric glomerular mesangial cell proliferation involved in metanephros development (1)
Aspect: biological process
Evidence codes: IEA electronic annotation

Genes annotated directly (1):
- PDGFRB (platelet derived growth factor receptor beta): involved in, IEA

Further genes annotated to more specific terms (1):
CD34
